GO term: peptidylamidoglycolate lyase activity
Species: Canis lupus familiaris
Database: Gene Ontology annotations
Description: Catalysis of the reaction: peptidylamidoglycolate = peptidyl amide + glyoxylate.
Identifier: GO:0004598
Parent terms: is a amidine-lyase activity; is a catalytic activity, acting on a protein
Aspect: molecular function
Evidence codes: IEA electronic annotation

Genes annotated directly (1):
- PAM (peptidylglycine alpha-amidating monooxygenase): enables, IEA
